Organism: Homo sapiens
Source: miEAA, NPInter mature

microRNAs (48):
- hsa-miR-520b-3p
- hsa-miR-136-3p
- hsa-miR-215-5p
- hsa-miR-532-3p
- hsa-miR-106a-3p
- hsa-miR-1306-3p
- hsa-miR-20b-3p
- hsa-miR-5195-3p
- hsa-miR-424-5p
- hsa-miR-193b-3p
- hsa-miR-497-3p
- hsa-miR-506-3p
- hsa-miR-874-3p
- hsa-miR-93-3p
- hsa-miR-520d-5p
- hsa-miR-103a-2-5p
- hsa-miR-373-3p
- hsa-miR-520e-3p
- hsa-miR-520a-5p
- hsa-miR-129-2-3p
- hsa-miR-758-3p
- hsa-miR-106b-3p
- hsa-miR-195-3p
- hsa-miR-145-3p
- hsa-miR-129-5p
- hsa-miR-216a-3p
- hsa-miR-520c-3p
- hsa-miR-214-5p
- hsa-miR-212-5p
- hsa-miR-302d-3p
- hsa-miR-371a-3p
- hsa-miR-339-5p
- hsa-miR-217-5p
- hsa-miR-520f-3p
- hsa-miR-331-3p
- hsa-miR-346
- hsa-miR-526b-3p
- hsa-miR-372-3p
- hsa-miR-503-3p
- hsa-miR-302a-3p
- hsa-miR-192-3p
- hsa-miR-485-3p
- hsa-miR-302e
- hsa-miR-519d-3p
- hsa-miR-302b-3p
- hsa-miR-16-1-3p
- hsa-miR-15b-5p
- hsa-miR-4735-5p

microRNA set: WAC-AS1
